Gene set: small penis
Species: Mus musculus (genes given as human orthologs)
Database: Harmonizome dataset MPO Gene-Phenotype Associations
Description: Abnormally small penis. At birth, the normal penis is about 3 cm (stretched length from pubic tubercle to tip of penis) with micropenis less than 2.0-2.5 cm. (Human Phenotype Ontology, HP_0000054)
Link: http://www.informatics.jax.org/searches/Phat.cgi?id=MP:0005188
Set type: phenotype
Association: gene-phenotype associations from phenotyping studies of knockout mice
Measurement: association by various assays depending on phenotype

Genes (7):
GNRH1 GNRHR KISS1 FKBP4 NHLH2 LHCGR KISS1R
